Relations of Homo sapiens EPN3 in MSigDB transcription factor motif sets, through Pathway Commons

EPN3 has its expression controlled by EBF2; ESR1; ESRRA; ETS1; ETS2; JUN; KAT2B; NR6A1; ONECUT1; PAX2; REPIN1; SF1; SPZ1; SREBF1; STAT5A; STAT6; TCF12; TCF3; TFCP2.